Organism: Rattus norvegicus
Source: Rat Genome Database disease ontology annotations
Evidence codes: IAGP association of genotype and phenotype; IEP expression pattern; IMP mutant phenotype; ISO sequence orthology; ISS sequence or structural similarity

Genes annotated directly (173):
- Arid1b: ISO PMID:28867767
- Col1a1: ISO from ClinVar PMID:17078022
- Ppara (peroxisome proliferator activated receptor alpha): IEP PMID:15964663
- Snx14: ISO from ClinVar PMID:25439728
- Pomgnt2: ISO from ClinVar PMID:22958903
- Camk2d: ISO from ClinVar PMID:25741868
- Gldc: ISO PMID:25736695
- Ift56: ISO from ClinVar PMID:25741868
- Kat6b: ISO from ClinVar PMID:22265014
- Tubb5: ISO from ClinVar PMID:25741868
- Cntnap1: ISO from ClinVar PMID:25741868
- Amot: ISO from ClinVar PMID:25741868
- Carm1: ISO from ClinVar PMID:25741868
- Pigt: ISO from ClinVar PMID:24906948
- Grin1: ISO from ClinVar PMID:15970596
- Ugp2: ISO from ClinVar PMID:25741868
- Bmp2: ISO from ClinVar PMID:25741868
- Rras2: ISO from ClinVar PMID:17656362
- Ofd1: ISO from ClinVar PMID:25741868
- Dnhd1: ISO from ClinVar PMID:25741868
- Shank3: ISO from ClinVar PMID:25741868
- Lig4: ISO from ClinVar PMID:11779494
- Hspd1: IEP PMID:15964663
- Pcdh19: ISO from ClinVar PMID:21053371
- Kcnt1: ISO from ClinVar PMID:25741868
- Spop: ISO from ClinVar PMID:25741868
- Stx1b: ISO from ClinVar PMID:25741868
- Kras: ISO from ClinVar PMID:16474405
- Pprc1: ISO from ClinVar PMID:25741868
- B3glct: ISO from ClinVar PMID:25741868
- Kmt2e: ISO from ClinVar PMID:25741868
- Sart3: ISO from ClinVar PMID:37296101
- Setd2: ISO from ClinVar PMID:31474318
- Zfp469 (zinc finger protein 469): ISO from ClinVar PMID:25741868
- Ngly1: ISO from ClinVar PMID:25741868
- Txn1: ISO from CTD PMID:31310794
- Rab5c: ISO from ClinVar PMID:25741868
- Ccdc39<em1Jgn>: IMP PMID:31771992
- Slc6a8: ISO from ClinVar PMID:16738945
- Fbn1: ISO from ClinVar PMID:24033266
- Fgd1: ISO from ClinVar PMID:11093277
- Ctcf: ISO from ClinVar PMID:25741868
- Sptbn1: ISO from ClinVar PMID:25741868
- Amer1: ISO from ClinVar PMID:19079258
- H1f4 (H1.4 linker histone, cluster member): ISO from ClinVar PMID:25741868
- Cdk13: ISO from ClinVar PMID:25741868
- Pdgfrb: ISO from ClinVar PMID:12181311
- Foxc1: ISO PMID:9635428
- Dnm1l (dynamin 1-like): ISO from ClinVar PMID:20696759
- Llgl1: ISO PMID:15037549
- Magel2: ISO from ClinVar PMID:24076603
- Rbm20: ISO from ClinVar PMID:19712804
- Ap4m1: ISO from ClinVar PMID:17576681
- Dym: ISO from ClinVar PMID:12491225
- Pex5: ISO from ClinVar PMID:25741868
- Pik3ca: ISO from ClinVar PMID:22209294
- Lamb1: ISO from ClinVar PMID:25741868
- Itpr1 (inositol 1,4,5-trisphosphate receptor, type 1): ISO from ClinVar PMID:25741868
- Ptpn11: ISO from ClinVar PMID:18759865
- Aldh7a1: ISO from ClinVar PMID:16491085
- Iars2: ISO from ClinVar PMID:25741868
- Traf7: ISO from ClinVar PMID:25741868
- Kdm5b: ISO from ClinVar PMID:25741868
- Mtfmt: ISO from ClinVar PMID:22499348
- Ccnd2: ISO from ClinVar PMID:25741868; ISO from CTD PMID:29642246
- Huwe1: ISO from ClinVar PMID:25741868
- Chd4: ISO from ClinVar PMID:25741868
- Cic (capicua transcriptional repressor): ISO from ClinVar PMID:25741868
- Ntf3: ISO PMID:11580868
- Phactr1 (phosphatase and actin regulator 1): ISO from ClinVar PMID:25741868
- Tubb3: ISO from ClinVar PMID:18414213
- Slc2a1: ISO from ClinVar PMID:15622525
- Crebbp: ISO from ClinVar PMID:25741868
- Crppa: ISO from CTD PMID:22522421
- Ccdc39: IMP PMID:31771992; ISS from MouseDO
- Szt2: ISO from ClinVar PMID:23932106
- Med12: ISO from ClinVar PMID:25741868
- Ppp2r1a: ISO from ClinVar PMID:25741868
- Ski: ISO from ClinVar PMID:19114989
- Cdk8: ISO from ClinVar PMID:25741868
- mt-Nd1: ISO from ClinVar PMID:15466014
- Clcn3: ISO from ClinVar PMID:25741868
- Idh2: ISO from ClinVar PMID:20171147
- Sin3a: ISO from CTD PMID:27399968
- Tuba1a: ISO from ClinVar PMID:25741868
- Ccdc85c: IMP PMID:31341137; ISS from MouseDO
- Dcx: ISO from ClinVar PMID:11175293
- Nbas: ISO from ClinVar PMID:25741868
- Stk4 (serine/threonine kinase 4): ISO from ClinVar PMID:22174160
- Hydin: ISO from CTD PMID:12719380; ISO PMID:12719380; ISS from MouseDO
- Ube3b: ISO from ClinVar PMID:25741868
- Flvcr1 (FLVCR choline and heme transporter 1): ISO from ClinVar PMID:25741868
- Ifih1: ISO from ClinVar PMID:25620204
- Chd8: ISO from ClinVar PMID:25741868
- Ywhaz: ISO from ClinVar PMID:25741868
- Cacna1i: ISO from ClinVar PMID:25741868
- Kdm5c: ISO from ClinVar PMID:25741868
- Fto: ISO from ClinVar PMID:25741868
- Mpdz: ISO from ClinVar PMID:16199547
- Cit: ISO from ClinVar PMID:25741868
- Mecp2: ISO from ClinVar PMID:25741868
- Kif7: ISO from ClinVar PMID:19666503
- Chd7: ISO from ClinVar PMID:16169932
- Sptbn4: ISO from ClinVar PMID:25741868
- Bub1b: ISO from ClinVar PMID:25741868
- Col4a1: ISO from ClinVar PMID:22223490
- Ift122: ISO from CTD PMID:20493458
- Ccdc88c: ISO from CTD; ISO from ClinVar PMID:18414213
- Dctn2: ISO from ClinVar PMID:25741868
- Tmem67: IAGP PMID:15052665; IAGP PMID:30705305; ISO from ClinVar PMID:19508969
- Polr3a: ISO from ClinVar PMID:25741868
- Bok: IEP PMID:15964663
- Cplane1: ISO from ClinVar PMID:25741868
- Snap29: ISO from ClinVar PMID:15968592
- Cacna1d: ISO from ClinVar PMID:28492532
- Slc5a6: ISO from ClinVar PMID:25741868
- Ophn1: ISO from ClinVar PMID:25741868
- Scn3a: ISO from ClinVar PMID:28492532
- Plod1: ISO from ClinVar PMID:25741868
- Ebf3: ISO from ClinVar PMID:25741868
- Asxl2: ISO from ClinVar PMID:25741868
- Ppa2: ISO from ClinVar PMID:25741868
- Pus7: ISO from ClinVar PMID:25741868
- Atp1a3: ISO from ClinVar PMID:22842232
- Tubb2b: ISO from ClinVar PMID:25741868
- Dhx30: ISO from ClinVar PMID:25741868
- Aqp1 (aquaporin 1): disease progression, IEP PMID:21135737
- Ap4s1: ISO from ClinVar PMID:28492532
- Nfia: ISO from ClinVar PMID:22542183
- Lama1 (laminin subunit alpha 1): ISO from ClinVar PMID:25741868
- Aqp4: disease progression, IEP PMID:21135737
- Kmt2b (lysine methyltransferase 2B): ISO from ClinVar PMID:25741868
- L1cam: ISO from ClinVar PMID:10797421
- Pdha1 (pyruvate dehydrogenase E1 subunit alpha 1): ISO from ClinVar PMID:10679936
- Cldn5: ISO from ClinVar PMID:25741868
- Kif4a: ISO from ClinVar PMID:31474318
- Bbs10: ISO from ClinVar PMID:25741868
- Ccdc85c<em1Kyo>: IMP PMID:31341137
- Kcnma1: ISO from ClinVar PMID:28492532
- Hdac8: ISO from ClinVar PMID:20301283
- Hmgb1: IEP PMID:22116431
- Tbck: ISO from ClinVar PMID:25741868
- Ddx3x: ISO from ClinVar PMID:12535527
- Cyp11a1: ISO from ClinVar PMID:15507506
- Fgfr3: ISO from ClinVar PMID:10053006
- Mtor: ISO from ClinVar PMID:23636326
- Camk2b: ISO from ClinVar PMID:28492532
- Mks1: ISO from ClinVar PMID:16415886
- Scn5a: ISO from ClinVar PMID:19694019
- Cftr: ISO from ClinVar PMID:11186891
- Cep290: ISO from ClinVar PMID:16909394
- Slc25a1: ISO from ClinVar PMID:23393310
- Itgb1: IMP PMID:19726708
- Wdr20: ISO from ClinVar PMID:25741868
- Glul: ISO from ClinVar PMID:25741868
- Fgfr2: ISO from ClinVar PMID:10067911
- Rnu6atac: ISO from ClinVar PMID:25741868
- Dnah9: ISO from ClinVar PMID:25741868
- F2: ISO from ClinVar PMID:20301327
- Tango2: ISO from ClinVar PMID:25741868
- Ndufaf8: ISO from ClinVar PMID:25741868
- Agrn (agrin): ISO from ClinVar PMID:25741868
- Pex6: ISO from ClinVar PMID:19877282
- Mmachc: ISO from ClinVar PMID:16311595
- Arx: ISO from ClinVar PMID:25741868
- Camta1: ISO from ClinVar PMID:25741868
- Chrng: ISO from ClinVar PMID:16826520
- Myo1e: ISO from ClinVar PMID:28492532
- Nf1: ISO from ClinVar PMID:10712197
- Tmem67<wpk>: IAGP PMID:15052665; IAGP PMID:30705305
- Dync1h1: ISO from ClinVar PMID:25741868
- Pomt2: ISO from ClinVar PMID:17576681
- Grin2b (glutamate ionotropic receptor NMDA type subunit 2B): ISO from ClinVar PMID:25741868

Genes annotated directly: ISO from ClinVar (25):
- Arfgef2 (ARF guanine nucleotide exchange factor 2)
- Basp1 (brain abundant, membrane attached signal protein 1)
- Chmp1a (charged multivesicular body protein 1A)
- Col5a1 (collagen type V alpha 1 chain)
- Dnmt3a (DNA methyltransferase 3 alpha)
- Dock6 (dedicator of cytokinesis 6)
- Gatad2b (GATA zinc finger domain containing 2B)
- Ift140 (intraflagellar transport 140)
- Itgav (integrin subunit alpha V)
- Med13l (mediator complex subunit 13L)
- Msl3 (MSL complex subunit 3)
- Mthfr (methylenetetrahydrofolate reductase)
- Myt1l (myelin transcription factor 1-like)
- Nrp2 (neuropilin 2)
- Pafah1b1 (platelet-activating factor acetylhydrolase 1b, regulatory subunit 1)
- Ppfia3 (PPFI scaffold protein A3)
- Rbpj (recombination signal binding protein for immunoglobulin kappa J region)
- Scn8a (sodium voltage-gated channel alpha subunit 8)
- Shoc2 (SHOC2 leucine-rich repeat scaffold protein)
- Srebf2 (sterol regulatory element binding transcription factor 2)
- Taf1 (TATA-box binding protein associated factor 1)
- Tmem92 (transmembrane protein 92)
- Trappc12 (trafficking protein particle complex subunit 12)
- Usp9x (ubiquitin specific peptidase 9, X-linked)
- Zbtb20 (zinc finger and BTB domain containing 20)

Genes annotated directly: ISS from MouseDO (15):
Nme5, Mboat7, Trim71, E2f5, Pomk, Nme7, Kif27, Ak7, Sox3, Celsr2, Stk36, Dpcd, Ak8, Add1, Ulk4

Further genes annotated to more specific terms (61):
Hyls1 Dok7 Pkd1 Akt3 Zic3 Kcna1 Smarcc1 Fsd1l Trip12 Atad3a Kiaa0586 Cwh43 Pitx2 Zic4 Fancb Cc2d2a Crb2 Zic1 Pibf1 Pgap2 Pmpca Zfp423 Dpysl5 Sec24d P4hb
Vps35l Mid1 Armc9 Ano6 Gtf2a1 Kmt2d Cul4b Braf Washc5 Ccdc22 Cspp1 Sall1 Zeb2 Baz1a Cfap43 Depdc5 Ak9 Bcan Kynu Hdac6 Smarca4 Wdr81 Ptch1 Ap1s2 Exoc3l2
Nphp3 Ndufa13 Sgcd L1cam<em2Jgn> Tmem138 Setd5 Myo9a Ranbp17 Pik3r2 Pten Aspm

Disease: hydrocephalus
A cerebral degeneration characterized by an abnormal accumulation of cerebrospinal fluid in the ventricles of the brain, leading to progressive enlargement of the head.
Identifier: DOID:10908
Synonyms: aqueductal stenoses; aqueductal stenosis; cerebral ventriculomegalies; Cerebral Ventriculomegaly; fetal cerebral ventriculomegalies; fetal cerebral ventriculomegaly
Parent terms: is a cerebral degeneration
Child terms with annotated genes: hydrolethalus syndrome (2); Cole-Carpenter syndrome (2); congenital hydrocephalus (12); Clark-Baraitser syndrome (2); ventriculomegaly - cystic kidney disease (1); X-linked VACTERL association (5); chondrodysplasia with platyspondyly, distinctive brachydactyly, hydrocephaly, and microphthalmia (1); obstructive hydrocephalus (2); normal pressure hydrocephalus (4); communicating hydrocephalus (12); Dandy-Walker syndrome (45); De Hauwere syndrome (2); Posthemorrhagic Hydrocephalus (2); Megalencephaly-Polymicrogyria-Polydactyly-Hydrocephalus Syndrome (5)
